Hypoxanthine guanine phosphoribosyltransferase deficiency
Homo sapiens, Enrichr library Rare Diseases AutoRIF Gene Lists

Set type: genes associated with a disease
Resource: https://amp.pharm.mssm.edu/geneshot/

Genes (157):
CD28, C2, GAN, BCL11B, UMPS, KY, BORA, ADA, CALCR, HTR7, MPI, DCK, GAL, POMC, PTER, DAP, F10, TG, RHD, VDR, HPR, LTK, PNP, LMX1A, NFE2L2,
NTS, G6PD, HMOX1, LYN, MAOA, CASP3, REN, SLC2A9, ADORA1, NAPRT, DRD2, BOLL, CTNS, ATIC, SLC22A12, MAP2, HEBP1, DMD, CASR, CD4, TPMT, HLA-B, GPT, XDH, ADORA2A,
GAA, NGF, SHH, MTHFR, GPI, PF4, OTC, CGA, TAT, CPM, GFAP, PTH, CHIA, MSH3, HMGA1, SSB, IMPDH1, MSH2, PRTFDC1, WNT4, XG, ITPA, CAD, BAD, WNT1,
YY1, MLH1, NUCLEOLIN, GLA, PHEX, MGMT, FOS, NRG1, APP, COMT, MPG, MSH6, NF1, WNT2, F9, PITX3, SLC2A1, EN1, ADO, AGT, POLE, MYC, CYP11B1, HLA-A, NUDT16,
MAOB, DHFR, ADRB2, PKD2, BDNF, MAK, APRT, HLA-DRB1, UMOD, TNF, NRP1, DRD1, SRI, MGP, ARG1, CTRL, NRP2, HPRT1, PIP, PRPS1, EN2, CTNNB1, DBH, CHAT, CAST,
DRD5, NOS1, GCA, RECK, SBDS, HTR2C, GALT, SOD1, CA2, APOB, ADSL, NDP, WNT7B, DEK, MAL, PRKN, SCD, ADORA2B, NEUROG1, MAPK1, AGA, BAX, SOX2, LPL, CFTR,
SMS, PDE10A, HTR1A, PGD, RAPGEF3, ABCG2, SLC18A2
